GO term: dynein complex
Species: Bos taurus
Database: Gene Ontology annotations
Description: Any of several large complexes that contain two or three dynein heavy chains and several light chains, and have microtubule motor activity.
Identifier: GO:0030286
Parent terms: is a microtubule associated complex; is a catalytic complex
Child terms with annotated genes: axonemal dynein complex (16); cytoplasmic dynein complex (21)
Aspect: cellular component
Evidence codes: IBA biological aspect of ancestor; IEA electronic annotation

Genes annotated directly: part of, IEA; IBA (5):
- DNAH2 (dynein axonemal heavy chain 2)
- DNAH11 (dynein axonemal heavy chain 11)
- DNAH6 (dynein axonemal heavy chain 6)
- DNAH1 (dynein axonemal heavy chain 1)
- DNAH14 (dynein axonemal heavy chain 14)

Genes annotated directly: part of, IEA (12):
- A0ABI0NU26
- DNAH12 (dynein axonemal heavy chain 12)
- DNAH3 (dynein axonemal heavy chain 3)
- DNAH5 (dynein axonemal heavy chain 5)
- DNAH7 (dynein axonemal heavy chain 7)
- DNAH8 (dynein axonemal heavy chain 8)
- DNAH9 (dynein axonemal heavy chain 9)
- DNAL4 (dynein axonemal light chain 4)
- DYNC1H1 (dynein cytoplasmic 1 heavy chain 1)
- DYNC2H1 (dynein cytoplasmic 2 heavy chain 1)
- DYNLL1 (dynein light chain LC8-type 1)
- DYNLL2 (dynein light chain LC8-type 2)

Further genes annotated to more specific terms (25):
DNAI4 DYNC2I1 SNX4 DYNLT2B DNAI2 DYNLT1 DYNLT4 DNAI3 DYNLT2 DNAAF19 DYNLRB2 DNAI1 DNAI7 DYNLT5 DYNC1LI2 DYNLRB1 DRC2 DYNC1I2 DYNC2LI1 DRC1 DYNC2I2 LOC101902787 TPR DYNC1LI1 DYNC1I1
